# cholesterol transport involved in cholesterol storage (GO:0010879)

Organism: Mus musculus
Source: miEAA, GO Annotations indirect mature

microRNAs (1):
- mmu-miR-15a-5p
